# plasma membrane phospholipid scrambling

Organism: Arabidopsis thaliana
Source: Gene Ontology annotations
Aspect: biological process
Evidence codes: IBA biological aspect of ancestor; IEA electronic annotation

The movement of a population of phospholipid molecules from one leaflet of the plasma membrane bilayer to the opposite leaflet, resulting in loss of lipid asymmetry and surface exposure of phosphatidylserine (PS) and phosphatidylethanolamine (PE).

Genes annotated directly (4):
- KMS2 (vacuole membrane-like protein): involved in, IEA
- KMS1 (SNARE associated Golgi protein family): involved in, IEA
- AT2G04940 (scramblase-like protein): involved in, IEA; IBA
- APG9 (autophagy 9 (APG9)): involved in, IEA

Identifier: GO:0017121
Synonyms: PL scrambling
Parent terms: is a plasma membrane organization; is a phospholipid translocation
